Organism: Homo sapiens
Source: Rat Genome Database disease ontology annotations
Evidence codes: IAGP association of genotype and phenotype

Genes annotated directly (49):
- ACADS (acyl-CoA dehydrogenase short chain): IAGP from ClinVar PMID:25741868
- ACTA2 (actin alpha 2, smooth muscle): IAGP from ClinVar PMID:25741868
- ADAMTS2 (ADAM metallopeptidase with thrombospondin type 1 motif 2): IAGP from ClinVar PMID:28492532
- ALDH18A1 (aldehyde dehydrogenase 18 family member A1): IAGP from ClinVar PMID:28492532
- BICD2 (BICD cargo adaptor 2): IAGP from ClinVar PMID:23664116
- CHD5 (chromodomain helicase DNA binding protein 5): IAGP from ClinVar PMID:25741868
- CHRNB2 (cholinergic receptor nicotinic beta 2 subunit): IAGP from ClinVar PMID:26467025
- CLCN7 (Cl-/H+ antiporter 7): IAGP from ClinVar PMID:11741829
- COL12A1 (collagen type XII alpha 1 chain): IAGP from ClinVar PMID:25741868
- COL5A1 (collagen type V alpha 1 chain): IAGP from ClinVar PMID:22696272
- COL9A1 (collagen type IX alpha 1 chain): IAGP from ClinVar PMID:25741868
- DNMT3A (DNA methyltransferase 3 alpha): IAGP from ClinVar PMID:28492532
- FBN2 (fibrillin 2): IAGP from ClinVar PMID:24033266
- FLCN (folliculin): IAGP from ClinVar PMID:15852235
- FLNA (filamin A): IAGP from ClinVar PMID:25741868
- FRAS1 (Fraser extracellular matrix complex subunit 1): IAGP from ClinVar PMID:25741868
- GFER (growth factor, augmenter of liver regeneration): IAGP from ClinVar PMID:25741868
- GJB2 (gap junction protein beta 2): IAGP from ClinVar PMID:10376574
- GPR143 (G protein-coupled receptor 143): IAGP from ClinVar PMID:16704458
- IGF1R (insulin like growth factor 1 receptor): IAGP from ClinVar PMID:28492532
- KRT9 (keratin 9): IAGP from ClinVar PMID:22262370
- MAN1B1 (mannosidase alpha class 1B member 1): IAGP from ClinVar PMID:24566669
- MAP2K2 (mitogen-activated protein kinase kinase 2): IAGP from ClinVar PMID:24033266
- MITF (melanocyte inducing transcription factor): IAGP from ClinVar; IAGP from ClinVar PMID:25741868
- MPO (myeloperoxidase): IAGP from ClinVar PMID:15108282
- MT-CO1 (mitochondrially encoded cytochrome c oxidase I): IAGP from ClinVar PMID:15647368
- MT-TT (mitochondrially encoded tRNA threonine): IAGP from ClinVar PMID:31965079
- MYH6 (myosin heavy chain 6): IAGP from ClinVar PMID:28492532
- MYLK (myosin light chain kinase): IAGP from ClinVar PMID:25741868
- NF1 (neurofibromin 1): IAGP from ClinVar; IAGP from ClinVar PMID:10094256; IAGP from ClinVar PMID:10543400; 8 more
- NLRP3 (NLR family pyrin domain containing 3): IAGP from ClinVar PMID:11687797
- OPA3 (outer mitochondrial membrane lipid metabolism regulator OPA3): IAGP from ClinVar PMID:25741868
- PMS2 (PMS1 homolog 2, mismatch repair system component): IAGP from ClinVar PMID:17576681
- PTCH1 (patched 1): IAGP from ClinVar PMID:25741868
- PTEN (phosphatase and tensin homolog): IAGP from ClinVar PMID:23161105
- QRICH1 (glutamine rich 1): IAGP from ClinVar PMID:25741868
- RAF1 (Raf-1 proto-oncogene, serine/threonine kinase): IAGP from ClinVar PMID:17603482
- RINT1 (RAD50 interactor 1): IAGP from ClinVar PMID:25741868
- RYR1 (ryanodine receptor 1): IAGP from ClinVar PMID:25741868
- SCN4A (sodium voltage-gated channel alpha subunit 4): IAGP from ClinVar PMID:1310898
- SCN8A (sodium voltage-gated channel alpha subunit 8): IAGP from ClinVar; IAGP from ClinVar PMID:25741868
- SLC6A1 (solute carrier family 6 member 1): IAGP from ClinVar PMID:28492532
- SOX5 (SRY-box transcription factor 5): IAGP from ClinVar PMID:25741868
- SPRED1 (sprouty related EVH1 domain containing 1): IAGP from ClinVar PMID:17704776; IAGP from ClinVar PMID:19920235
- STK11 (serine/threonine kinase 11): IAGP from ClinVar PMID:25741868
- TLK2 (tousled like kinase 2): IAGP from ClinVar PMID:28492532
- TRPS1 (transcriptional repressor GATA binding 1): IAGP from ClinVar PMID:11112658
- VPS13B (vacuolar protein sorting 13 homolog B): IAGP from ClinVar PMID:15141358
- YARS2 (tyrosyl-tRNA synthetase 2): IAGP from ClinVar PMID:25741868

Genes annotated directly: IAGP from ClinVar (13):
CHD8, HSPB1, SASH3, SMS, HNRNPU, ARID2, ASH1L, WASF1, CHD2, SCAF1, HIVEP2, MT-ATP6, TSC1

Disease: Cafe au lait Spots, Multiple
Identifier: DOID:9002182
Parent terms: is a Cafe-au-Lait Spots
